microRNA set: host-mediated regulation of intestinal microbiota composition (GO:0048874)
Species: Mus musculus
Database: miEAA, GO Annotations indirect mature

microRNAs (17):
mmu-miR-290a-5p mmu-miR-532-3p mmu-miR-362-3p mmu-miR-1b-5p mmu-miR-466o-3p mmu-miR-466m-3p mmu-miR-343 mmu-miR-292a-5p mmu-miR-3470a mmu-miR-674-5p mmu-miR-329-3p mmu-miR-466f-3p mmu-miR-3473d mmu-miR-3473c mmu-miR-466i-3p mmu-miR-3082-5p mmu-miR-484
